# negative regulation of phagocytosis

Organism: Rattus norvegicus
Source: Gene Ontology annotations
Aspect: biological process
Evidence codes: IDA direct assay; IEA electronic annotation; IMP mutant phenotype; ISO sequence orthology; ISS sequence or structural similarity

Any process that stops, prevents, or reduces the frequency, rate or extent of phagocytosis.

Genes annotated directly (8):
- Csk (C-terminal Src kinase): involved in, IDA PMID:10884975
- Cd47 (Cd47 molecule): involved in, IMP (occurs in microglial cell; occurs in macrophage) PMID:21401967
- Dysf (dysferlin): acts upstream of or within, ISO | involved in, IEA
- Pten (phosphatase and tensin homolog): involved in, IMP PMID:18056380
- Tgfb1 (transforming growth factor, beta 1): involved in, IDA PMID:16272332
- Pip4p2 (phosphatidylinositol-4,5-bisphosphate 4-phosphatase 2): involved in, ISS; IEA; ISO
- Sftpd (surfactant protein D): involved in, IDA PMID:12654779
- Sirpa (signal-regulatory protein alpha): involved in, IMP (occurs in microglial cell; occurs in macrophage) PMID:21401967; IEA; ISO

Genes annotated directly: acts upstream of or within, ISO (5):
Atg7, Fcgr2b, Atg5, Cnn2, Atg3

Genes annotated directly: involved in, ISO (6):
- Siglec1 (sialic acid binding Ig like lectin 1)
- Adipoq (adiponectin, C1Q and collagen domain containing)
- Mir181b2 (microRNA 181b-2)
- Mir181b1 (microRNA 181b-1)
- Tlr2 (toll-like receptor 2)
- Prtn3 (proteinase 3)

Genes annotated directly: involved in, ISS; ISO (4):
- Plscr1 (phospholipid scramblase 1)
- Syt11 (synaptotagmin 11)
- Snx3 (sorting nexin 3)
- Rack1 (receptor for activated C kinase 1)

Further genes annotated to more specific terms (5):
- Appl1 (adaptor protein, phosphotyrosine interacting with PH domain and leucine zipper 1)
- Hmgb1 (high mobility group box 1)
- Cd300a (Cd300a molecule)
- Siglece (sialic acid binding Ig-like lectin E)
- Cd300lf (Cd300 molecule-like family member F)

Identifier: GO:0050765
Synonyms: down regulation of phagocytosis; down-regulation of phagocytosis; downregulation of phagocytosis
Parent terms: is a negative regulation of endocytosis; is a regulation of phagocytosis
Regulates: negatively regulates phagocytosis
Child terms with annotated genes: negative regulation of phagocytosis, engulfment (2); negative regulation of Fc-gamma receptor signaling pathway involved in phagocytosis (1); negative regulation of apoptotic cell clearance (2)
